Organism: Homo sapiens
Source: ChEA3 tissue library, endocrine glands
Content: genes co-expressed with the factor in samples of this tissue

Co-expressed genes (300):
RBM27, CCNT1, PTAR1, RBM15, RLIM, ZNF805, TNPO1, NUFIP2, MFAP3, GNA13, AGFG1, SRFBP1, CHD1, LIN54, RCOR1, ZBTB6, CELF1, KLHL11, PTBP3, RBM12, WDR36, ZNF644, OSBPL8, CLTC, CBL,
RASAL2, PPP1R12A, NOTCH2, ZNF281, PWWP2A, ZFYVE1, FRYL, ZNF473, TUT7, NUP153, TRPC4, ZBTB11, USP12, RP11-393I2.2, PANK3, ZSWIM6, ARHGAP5, SEC24A, RAB8B, LTN1, RPS6KC1, UBA6, USP24, RPRD1B, UHRF2,
POLR3D, UBE4A, RP11-156P1.2, AC004980.7, RLF, YES1, GCNT7, ZNF324, LCORL, KPNA4, ZNF146, FERMT2, SPAG9, RNGTT, PPP1R15B, GNG12, B3GNT5, NXT2, LARP1B, MTND5P26, ZNF35, CBX5P1, ELL, RALGAPA1P1, PLEKHF2,
RP4-814D15.1, MAGEA3, ENTPD7, HMGB1P14, HIF1A, MYSM1, NUP58, MTPN, DNTTIP2, ZBED6, MAPK6, TAF4B, TOR1B, FEM1C, SENP1, MAPK6P3, ANKRD17, MKLN1, ZSCAN20, SCYL2, PAICSP1, LPIN2, URB2, ADAM17, TMPRSS15,
TTI1, ZNF484, ADAM20, ARL5B, ZNF654, COX6A1P2, HECTD2, PLEKHA8, ZBTB21, USP32, FHIP1A, PUM1, MARK2P8, VMA21, AFG2B, MID1, ZBTB34, MTND4P32, FBXO32, C4orf46, TRIM37, ERBIN, MORC3, LAMP2, IFRD1,
ZNF697, ADNP2, SP4, RP11-1070B7.3, SMG1, SOCS4, NPAT, CTD-2540L5.9, GAS2L3, ETF1, UBQLN1, ATP11B, RP11-157K17.5, BAZ1A, MED1, RRAGD, CTBP2P8, GAPVD1, ZNF670, SLK, PPP2R2A, SMCHD1, BRAP, TYRO3P, ZNF695,
NUP98, MOB1A, HECA, BRWD3, HNRNPA1P68, MAGEC2, NEMP1, ZNF441, HEATR1, PTPDC1, RP11-680G24.4, RP11-767N6.2, REV3L, MEX3C, DDX20, ACSL4, RP11-192M23.1, SMCR8, RP11-225N10.3, DYRK3, TOPBP1, CLIC4, RP11-635N19.2, LIN7C, SGPP1,
BRAF, REST, SIRT1, SRPK2, RP11-529H22.1, BLZF1, RAD17P2, UBR4, CLDND1, AC092641.2, MBNL1, EPHA5, RP11-18B3.2, UHMK1, RP11-406H23.5, CHD8, PAQR3, CPD, ZBTB10, FOXN2, COX10, RP1-224A6.8, HBP1, ZNF460, RIMBP3C,
AHR, SLC19A2, ASCC3, RPS6KA3, ZNF322P1, GPR3, FOXJ3, RP11-272L13.4, CRYZP1, EEF2, ZNF292, KIRREL1, TAS2R18P, CTDSPL2, FNDC3B, FHIP2A, LEMD3, DPY19L2P3, RAD18, CRK, SLC39A9, MMP16, SCAF8, MTCYBP32, CLCN5,
ATP2B1, RBM48P1, HBS1L, LRRC8E, SHOX2, USP37, MAGEA2, POLA1, PURB, PCDH10, RP11-575G13.2, SRP72P2, UBXN7, FERP1, RP11-201O14.1, SMURF1, VPS18, PTGER2, DIPK2A, OTOGL, WNT16, MTATP6P19, DHX8, CCNH, SLC39A14,
SKIL, FAT1, CKS1BP3, BAZ1B, DMRTA1, SLC4A7, RNF175, RBM24, BLTP3B, H1-4, FTH1P15, PHB1P12, LRRC40, CDK2, SCML1, HCFC2, BACH1, SPIRE1, PI4K2A, HNRNPA1P49, GEM, TMEM38B, KLHL15, MEX3B, NBPF19,
TMPPE, C5orf34, CHIC1, EYA3, XKR6, ZNF398, CNOT4, RP11-235P11.1, NCR3LG1, CDC42, EAF1, RPL21P121, ZBTB33, SPRTN, NFIL3, ADAM21, ZNF443, NPM1P19, CFHR3, AL109923.1, DIP2B, DDX6, E2F3, CTD-2522E6.4, NOTCH2NLA

Transcription factor: ZNF800 (zinc finger protein 800)
